Organism: Xenopus tropicalis
Source: Gene Ontology annotations
Aspect: biological process
Evidence codes: IBA biological aspect of ancestor

Genes annotated directly (1):
- pnoc (prepronociceptin): involved in, IBA

GO term: neuron-neuron synaptic transmission
The process of synaptic transmission from a neuron to another neuron across a synapse.
Identifier: GO:0007270
Parent terms: is a chemical synaptic transmission
